Organism: Mus musculus
Source: Gene Ontology annotations
Aspect: molecular function
Evidence codes: IBA biological aspect of ancestor; IDA direct assay

Genes annotated directly (2):
- Carm1 (coactivator-associated arginine methyltransferase 1): enables, IDA PMID:11341840; IDA PMID:17882261
- Mettl23 (methyltransferase like 23): enables, IDA PMID:28930672; IBA

GO term: histone H3R17 methyltransferase activity
Catalysis of the reaction: S-adenosyl-L-methionine + (histone H3)-arginine (position 17) = S-adenosyl-L-homocysteine + (histone H3)-N-methyl-arginine (position 17). This reaction is the addition of a methyl group to the arginine residue at position 17 of histone H3.
Identifier: GO:0035642
Synonyms: histone methylase activity (H3-R17 specific); histone methyltransferase activity (H3-R17 specific); histone-arginine N-methyltransferase activity (H3-R17 specific); histone-H3R17 methyltransferase activity
Parent terms: is a protein-arginine N-methyltransferase activity; is a histone H3 methyltransferase activity
